CNGB3 (Homo sapiens): relations recorded in MSigDB transcription factor motif sets

CNGB3 has its expression controlled by FOXF2; FOXO4; HNF1A; JUN; LEF1; NR3C1; PGR; PITX2; POU2F1; STAT5A.